# PMC4243378-13059 2014 494 MOESM1 ESM.xlsx-S1 6 Gene Sets CIITA BIs-B Cells CIITA Not RFX5 RFX5

Organism: Homo sapiens
Source: Enrichr library Rummagene transcription factors
Set type: gene sets mined from supplementary tables of open-access papers
Resource: https://rummagene.com/

Genes (98):
OPA3, H4C5, PRR14, KDM7A, WDR54, H4C13, P2RX1, BSCL2, H4C3, ZNF184, SHF, H4C12, RAB30, ERP29, FUZ, XPO6, RPL22L1, DAPP1, KAT7, DUSP1, ZFP36L1, EIF1B, HECA, H4C16, MRPL42,
SECISBP2, TBCCD1, YES1, TAF10, ZC3H4, H4C14, CYB5D2, IBA57, CCDC174, H4C11, CEBPZOS, TMEM126A, KLHL24, JMJD1C, ATF7IP, PTBP1, CXXC1, DNAJC27, HNRNPCL4, DIABLO, AKT1S1, ODAD3, LEMD2, REXO1, OMA1,
H1-2, TPGS1, RBM39, H4C4, SAP18, HNRNPK, PPP4R3B, COQ10B, CHMP1B, AFF1, H4C2, TANK, SPOP, FER, PNRC1, RPS11, DPAGT1, MSL2, HNRNPC, H4C1, CCDC124, GOLGB1, ACTR2, PREPL, AGBL5,
NOP53, SLX4IP, H4C9, RBM7, H4C6, TOMM40L, CDK19, SUPT5H, TENT5C, ROCK1, PABPC3, HNRNPCL2, FIZ1, TMEM107, ZC3H6, PNISR, H4C8, HNRNPCL1, ALCAM, OAZ1, EEF2, H4C15, PABPC1

Study: PMC4243378
